congenital myasthenic syndrome 6
Xenopus laevis, Alliance of Genome Resources disease annotations

A congenital myasthenic syndrome characterized by autosomal recessive inheritance of a presynaptic defect resulting in onset of muscle weakeness in infancy or early childhood and a tendency to have sudden apneic episodes that has material basis in homozygous or compound heterozygous mutation in the CHAT gene on chromosome 10q.

Identifier: DOID:0110671
Synonyms: CHAT-related condition; CMS1A2; CMS6; CMSEA; CMS Ia2; congenital myasthenic syndrome 6, presynaptic
Parent terms: is a autosomal recessive disease; is a congenital myasthenic syndrome; is a myasthenia gravis; is a Apnea
Evidence codes: IEA electronic annotation

Associated genes (2):
- chat.L (choline O-acetyltransferase L homeolog): implicated via orthology, IEA based on CHAT (Hsa)
- chat.S (choline O-acetyltransferase S homeolog): implicated via orthology, IEA based on CHAT (Hsa)
